Relations of Homo sapiens GARIN5B in curated interaction databases, through Pathway Commons

GARIN5B interacts with ADGRG2 (HPRD) [PMID 15174051]; ADRA1B (HPRD) [PMID 15174051]; AGA (HPRD) [PMID 15174051]; AHSG (HPRD) [PMID 15174051]; ALB (IntAct/BioGRID/HPRD) [PMID 15174051]; AMPD3 (HPRD) [PMID 15174051]; AP1M1 (HPRD) [PMID 15174051]; AP4E1 (HPRD) [PMID 15174051]; APOA1 (HPRD) [PMID 15174051]; APOA2 (HPRD) [PMID 15174051]; APOA4 (HPRD) [PMID 15174051]; APOC1 (HPRD) [PMID 15174051]; APOC2 (HPRD) [PMID 15174051]; APOC3 (HPRD) [PMID 15174051]; APOE (HPRD) [PMID 15174051]; ATM (HPRD) [PMID 15174051]; BBC3 (HPRD) [PMID 15174051]; CABLES1 (HPRD) [PMID 15174051]; CAMTA1 (HPRD) [PMID 15174051]; CDC45 (HPRD) [PMID 15174051]; CDCP1 (HPRD) [PMID 15174051]; CEP44 (HPRD) [PMID 15174051]; CFB (HPRD) [PMID 15174051]; CFD (HPRD) [PMID 15174051]; CFH (HPRD) [PMID 15174051].
GARIN5B interacts with CHKB (HPRD) [PMID 15174051]; CLCA2 (HPRD) [PMID 15174051]; CNOT1 (HPRD) [PMID 15174051]; CRB1 (HPRD) [PMID 15174051]; CROT (HPRD) [PMID 15174051]; CST3 (HPRD) [PMID 15174051]; CTSL (HPRD) [PMID 15174051]; DCD (HPRD) [PMID 15174051]; DERL1 (HPRD) [PMID 15174051]; DGKG (HPRD) [PMID 15174051]; DICER1 (HPRD) [PMID 15174051]; DMD (HPRD) [PMID 15174051]; F2 (HPRD) [PMID 15174051]; F7 (HPRD) [PMID 15174051]; FGA (HPRD) [PMID 15174051]; FN1 (HPRD) [PMID 15174051]; GABBR1 (HPRD) [PMID 15174051]; GCN1 (HPRD) [PMID 15174051]; GFAP (HPRD) [PMID 15174051]; GJC2 (HPRD) [PMID 15174051]; GRAP2 (HPRD) [PMID 15174051]; GSN (HPRD) [PMID 15174051]; H2BC18 (IntAct/BioGRID) [PMID 30021884]; HP (HPRD) [PMID 15174051]; HPX (HPRD) [PMID 15174051].
GARIN5B interacts with IGDCC4 (HPRD) [PMID 15174051]; IGHG1 (HPRD) [PMID 15174051]; IGKC (HPRD) [PMID 15174051]; ITGA2 (HPRD) [PMID 15174051]; ITGB5 (HPRD) [PMID 15174051]; ITIH1 (HPRD) [PMID 15174051]; JARID2 (HPRD) [PMID 15174051]; KCNMA1 (HPRD) [PMID 15174051]; KLK3 (HPRD) [PMID 15174051]; KRT1 (HPRD) [PMID 15174051]; KRT10 (HPRD) [PMID 15174051]; KRT13 (HPRD) [PMID 15174051]; KRT14 (HPRD) [PMID 15174051]; KRT16 (HPRD) [PMID 15174051]; KRT5 (HPRD) [PMID 15174051]; KRT6A (HPRD) [PMID 15174051]; KRT6B (HPRD) [PMID 15174051]; KRT9 (HPRD) [PMID 15174051]; KRTAP10-3 (BioGRID) [PMID 25416956]; LAT (HPRD) [PMID 15174051]; LDB3 (HPRD) [PMID 15174051]; MEOX2 (BioGRID) [PMID 32296183]; MIA2 (HPRD) [PMID 15174051]; MTUS2 (BioGRID) [PMID 25416956]; MYL4 (HPRD) [PMID 15174051].
GARIN5B interacts with NCOA3 (HPRD) [PMID 15174051]; NLRC4 (HPRD) [PMID 15174051]; NOTCH2NLA (BioGRID) [PMID 25416956]; NPHS1 (HPRD) [PMID 15174051]; OBSL1 (HPRD) [PMID 15174051]; OR2T6 (HPRD) [PMID 15174051]; OR3A2 (HPRD) [PMID 15174051]; OR8D2 (HPRD) [PMID 15174051]; PALB2 (HPRD) [PMID 15174051]; PCDH1 (HPRD) [PMID 15174051]; PCED1B (HPRD) [PMID 15174051]; PDE4B (HPRD) [PMID 15174051]; PDZRN4 (HPRD) [PMID 15174051]; PEG3 (HPRD) [PMID 15174051]; PF4V1 (HPRD) [PMID 15174051]; PLA2G4F (HPRD) [PMID 15174051]; PLAG1 (HPRD) [PMID 15174051]; POU6F2 (HPRD) [PMID 15174051]; PPBP (HPRD) [PMID 15174051]; PRG4 (HPRD) [PMID 15174051]; PRSS3 (HPRD) [PMID 15174051]; QTRT2 (HPRD) [PMID 15174051]; RANBP2 (HPRD) [PMID 15174051]; RANBP3 (HPRD) [PMID 15174051]; RESF1 (HPRD) [PMID 15174051].
GARIN5B interacts with RLF (HPRD) [PMID 15174051]; RYR2 (HPRD) [PMID 15174051]; SACS (HPRD) [PMID 15174051]; SCAF1 (HPRD) [PMID 15174051]; SCN5A (HPRD) [PMID 15174051]; SEC61B (HPRD) [PMID 15174051]; SEMA6C (HPRD) [PMID 15174051]; SERPING1 (HPRD) [PMID 15174051]; SETX (HPRD) [PMID 15174051]; SGO2 (HPRD) [PMID 15174051]; SH3BP5 (HPRD) [PMID 15174051]; SLA2 (HPRD) [PMID 15174051]; SLC1A5 (HPRD) [PMID 15174051]; SLC25A13 (HPRD) [PMID 15174051]; SLC9A8 (HPRD) [PMID 15174051]; SORBS3 (HPRD) [PMID 15174051]; SPAST (HPRD) [PMID 15174051]; SPATA31A7 (HPRD) [PMID 15174051]; ST13 (HPRD) [PMID 15174051]; THRAP3 (HPRD) [PMID 15174051]; TIAM1 (HPRD) [PMID 15174051]; TLN2 (HPRD) [PMID 15174051]; TMEM115 (HPRD) [PMID 15174051]; TRAPPC11 (HPRD) [PMID 15174051]; TSC22D1 (HPRD) [PMID 15174051].
GARIN5B interacts with TTN (HPRD) [PMID 15174051]; TTPAL (HPRD) [PMID 15174051]; TTR (HPRD) [PMID 15174051]; ZNF232 (HPRD) [PMID 15174051]; ZNF292 (HPRD) [PMID 15174051].